Set: ROS and RNS production in phagocytes
Species: Homo sapiens
Database: Harmonizome dataset Reactome Pathways 2024
Link: https://reactome.org/PathwayBrowser/#/R-HSA-1222556
Set type: pathway
Association: protein-pathway associations from curated pathways
Measurement: association by literature curation

Genes (35):
ATP6V1C1 ATP6V0A2 CYBA ATP6V1C2 RAC2 ATP6V0B ATP6V1B2 ATP6V1H NOS2 NOS1 ATP6V1D ATP6V1G1 HVCN1 ATP6V1F ATP6V0A4 SLC11A1 ATP6V0E1 MPO NCF2 ATP6V0D2 ATP6V0C ATP6V0A1 ATP6V0E2 ATP6V1A TCIRG1
ATP6V1E2 ATP6V1E1 ATP6V1G2 ATP6V1G3 NCF1 NOS3 CYBB ATP6V1B1 LPO NCF4
